HTZ1
Saccharomyces cerevisiae, Enrichr library PPI Hub Proteins

Set type: proteins that physically interact with the named protein or belong to its complex
Resource: http://amp.pharm.mssm.edu/X2K

Genes (138):
- CDC45 (DNA replication initiation factor CDC45)
- MCM6 (MCM DNA helicase complex subunit MCM6)
- VPS72 (Vps72p)
- YPP1 (Ypp1p)
- PFD1 (prefolding complex chaperone subunit)
- HAP2 (transcription activator HAP2)
- TAF10 (Taf10p)
- ESA1 (NuA4 histone acetyltransferase complex catalytic subunit ESA1)
- SWC3 (Swc3p)
- POB3 (FACT complex subunit POB3)
- SET2 (histone methyltransferase SET2)
- SPT15 (TATA-binding protein)
- ILV5 (ketol-acid reductoisomerase)
- ACTR6
- SSB1 (Hsp70 family ATPase SSB1)
- TAF6 (TATA-binding protein-associated factor TAF6)
- DMAP1
- MCM1 (transcription factor MCM1)
- TAF4 (Taf4p)
- FAS2 (trifunctional fatty acid synthase subunit FAS2)
- RTT106 (Rtt106p)
- RAF1
- GCN5 (histone acetyltransferase GCN5)
- MOT3 (Mot3p)
- GCN1 (Gcn1p)
- HLJ1 (type I HSP40 co-chaperone HLJ1)
- RAD16 (DNA repair protein RAD16)
- RSC3 (Rsc3p)
- BDF1 (chromatin-binding protein BDF1)
- HHO1 (histone H1)
- SSE1 (adenyl-nucleotide exchange factor SSE1)
- ACT1 (actin)
- GAS1 (1,3-beta-glucanosyltransferase GAS1)
- ARP6 (Arp6p)
- SMC3 (cohesin subunit SMC3)
- SPT16 (chromatin-remodeling protein SPT16)
- EPL1 (Epl1p)
- CHD1 (chromatin-remodeling ATPase CHD1)
- RUVBL1
- SWC5 (Swc5p)
- ISW1 (chromatin-remodeling ATPase ISW1)
- ARP8 (Arp8p)
- IOC3 (Ioc3p)
- FPR2 (peptidylprolyl isomerase family protein FPR2)
- SPT10 (Spt10p)
- RSC4 (Rsc4p)
- AFT1 (DNA-binding transcription factor AFT1)
- TRA1 (histone acetyltransferase TRA1)
- RCO1 (Rco1p)
- TAF5 (chromatin modification protein)
- YTA7 (chromatin segregase YTA7)
- MCM5 (MCM DNA helicase complex subunit MCM5)
- CPR1 (peptidylprolyl isomerase CPR1)
- MCM2 (MCM DNA helicase complex subunit MCM2)
- MCM4 (MCM DNA helicase complex subunit MCM4)
- RSC2 (Rsc2p)
- RVB1 (RuvB family ATP-dependent DNA helicase pontin)
- SHM2 (glycine hydroxymethyltransferase SHM2)
- SWC7 (Swc7p)
- TAF14 (TATA-binding protein-associated factor TAF14)
- RPOE
- TAF12 (Taf12p)
- EAF5 (Eaf5p)
- YEATS4
- NET1 (Net1p)
- GIS1 (histone demethylase GIS1)
- MEC3 (Mec3p)
- NPL6 (Npl6p)
- TAF1 (histone acetyltransferase)
- HHF1 (histone H4)
- RSC30 (Rsc30p)
- YAF9 (YEATS domain-containing protein YAF9)
- BDF2 (Bdf2p)
- TBF1 (Tbf1p)
- ARP9 (Arp9p)
- STF2 (ATPase-stabilizing factor family protein)
- CHZ1 (Chz1p)
- RTT102 (Rtt102p)
- ITC1 (Itc1p)
- SSA1 (Hsp70 family ATPase SSA1)
- HOS3 (histone deacetylase)
- HTA2 (histone H2A)
- EAF3 (Eaf3p)
- RUVBL2
- NAP1 (histone chaperone NAP1)
- ARP4 (Arp4p)
- MBF1 (multiprotein-bridging factor 1)
- HSP12 (lipid-binding protein HSP12)
- IOC4 (Ioc4p)
- ASF1 (nucleosome assembly factor ASF1)
- RSC58 (Rsc58p)
- MPS3 (Mps3p)
- YOX1 (Yox1p)
- ISW2 (DNA translocase)
- SWR1 (chromatin-remodeling protein SWR1)
- RVB2 (RuvB family ATP-dependent DNA helicase reptin)
- SWC4 (Swc4p)
- RSC9 (Rsc9p)
- HHT1 (histone H3)
- SWI6 (transcriptional regulator SWI6)
- FPR4 (peptidylprolyl isomerase FPR4)
- SET3 (histone-binding protein SET3)
- SWA2 (auxilin-like protein SWA2)
- STU2 (Stu2p)
- MCM3 (MCM DNA helicase complex subunit MCM3)
- HTB2 (histone H2B)
- YDJ1 (type I HSP40 co-chaperone YDJ1)
- ARP7 (Arp7p)
- STH1 (RSC chromatin remodeling complex ATPase subunit STH1)
- HSC82 (Hsp90 family chaperone HSC82)
- CAJ1 (Caj1p)
- CDC14 (phosphoprotein phosphatase CDC14)
- CKB1 (casein kinase 2 regulatory subunit CKB1)
- SSA2 (Hsp70 family chaperone SSA2)
- HTA1 (histone H2A)
- RSC6 (Rsc6p)
- KAP114 (karyopherin KAP114)
- KAP123 (karyopherin KAP123)
- FAA4 (long-chain fatty acid-CoA ligase FAA4)
- HTZ1 (histone H2AZ)
- MIR1 (Mir1p)
- ORC3 (origin recognition complex subunit 3)
- MCM7 (DNA replication licensing factor MCM7)
- IOC2 (Ioc2p)
- ACTL6A
- MOT1 (DNA-binding ATPase)
- RLF2 (Rlf2p)
- HTB1 (histone H2B)
- DJP1 (Djp1p)
- FPR3 (peptidylprolyl isomerase FPR3)
- SRCAP
- HSP78 (chaperone ATPase HSP78)
- UTP7 (Utp7p)
- ZNHIT1
- RSC8 (Rsc8p)
- SWI4 (SBF complex DNA-binding subunit SWI4)
- VPS71 (Vps71p)
- NHP6A (high-mobility group nucleosome-binding protein)
